cycloplegia
Homo sapiens, Harmonizome dataset DISEASES Text-mining Gene-Disease Association Evidence Scores

Set type: disease
Association: gene-disease associations from automated text-mining of biomedical literature
Measurement: association by text-mining

Genes (24):
IFITM2, DDT, DPT, DSE, PRAMEF20, KERA, POLK, CFAP74, CTSC, NAA50, WIPF2, ABCG1, CYCS, HLA-DMA, CREM, BMPR2, NDUFS4, FYN, TTR, FLNA, PER1, MMD, EDNRA, CASP9
